Organism: Homo sapiens
Source: miEAA, miRPathDB GO Molecular function mature

microRNAs (1):
hsa-miR-21-5p

microRNA set: ubiquitin-ubiquitin ligase activity
